Organism: Drosophila melanogaster
Source: FlyEnrichr library Anatomy GeneRIF Predicted zscore
Set type: genes predicted for the term from their co-expression with genes already linked to it

Genes (19):
Ca-alpha1D cac CanA1 Dll Ggamma1 Gr33a hth Ir25a Ir76b Ir93a Nep2 nompC Obp69a oc pasha Piezo ppk19 sdt Wnt4

Gene list: sensillum
